GO term: 4-hydroxybenzoate polyprenyltransferase activity
Species: Canis lupus familiaris
Database: Gene Ontology annotations
Description: Catalysis of the reaction: 4-hydroxybenzoate + an all-trans-polyprenyl diphosphate = a 4-hydroxy-3-all-trans-polyprenylbenzoate + diphosphate.
Identifier: GO:0008412
Synonyms: 4-HB polyprenyltransferase activity; para-hydroxybenzoate transferase activity; para-hydroxybenzoate-polyprenyl diphosphate transferase activity; para-hydroxybenzoate:polyprenyltransferase activity; PHB polyprenyl diphosphate transferase activity
Parent terms: is a prenyltransferase activity
Aspect: molecular function
Evidence codes: IBA biological aspect of ancestor; IEA electronic annotation

Genes annotated directly (2):
- COQ2 (coenzyme Q2, polyprenyltransferase): enables, IEA; IBA
- UBIAD1 (UbiA prenyltransferase domain containing 1): enables, IEA
